GOBP_REGULATION_OF_STRIATED_MUSCLE_CELL_DIFFERENTIATION
Homo sapiens, MSigDB 2026.2.Hs, GO biological process

regulation of striated muscle cell differentiation

Exact source: GO:0051153

Members (83):
- ACTN3 (actinin alpha 3)
- AKAP6 (A-kinase anchoring protein 6)
- ARRB2 (arrestin beta 2)
- ATP11A (ATPase phospholipid transporting 11A)
- BDNF (brain derived neurotrophic factor)
- BHLHA15 (basic helix-loop-helix family member a15)
- BHLHE41 (basic helix-loop-helix family member e41)
- BMP10 (bone morphogenetic protein 10)
- BMP2 (bone morphogenetic protein 2)
- BMP4 (bone morphogenetic protein 4)
- CAV3 (caveolin 3)
- CCN3 (cellular communication network factor 3)
- CEACAM5 (CEA cell adhesion molecule 5)
- CTDP1 (CTD phosphatase 1)
- CYP26B1 (cytochrome P450 family 26 subfamily B member 1)
- DKK1 (dickkopf Wnt signaling pathway inhibitor 1)
- DLL1 (delta like canonical Notch ligand 1)
- DMPK (DM1 protein kinase)
- EDN1 (endothelin 1)
- EFNB2 (ephrin B2)
- FBXO22 (F-box protein 22)
- FOXP1 (forkhead box P1)
- FRS2 (fibroblast growth factor receptor substrate 2)
- FZD7 (frizzled class receptor 7)
- G6PD (glucose-6-phosphate dehydrogenase)
- GSK3A (glycogen synthase kinase 3 alpha)
- GSK3B (glycogen synthase kinase 3 beta)
- HDAC4 (histone deacetylase 4)
- HDAC5 (histone deacetylase 5)
- HDAC9 (histone deacetylase 9)
- IGF1 (insulin like growth factor 1)
- KAT2A (lysine acetyltransferase 2A)
- LMOD3 (leiomodin 3)
- MAML1 (mastermind like transcriptional coactivator 1)
- MAPK14 (mitogen-activated protein kinase 14)
- MEF2C (myocyte enhancer factor 2C)
- MESP1 (mesoderm posterior bHLH transcription factor 1)
- MIR1-1 (microRNA 1-1)
- MIR133A1 (microRNA 133a-1)
- MIR133B (microRNA 133b)
- MIR199A1 (microRNA 199a-1)
- MIR199B (microRNA 199b)
- MIR19A (microRNA 19a)
- MIR19B1 (microRNA 19b-1)
- MIR200B (microRNA 200b)
- MIR204 (microRNA 204)
- MIR206 (microRNA 206)
- MIR208A (microRNA 208a)
- MIR222 (microRNA 222)
- MIR499A (microRNA 499a)
- MIR590 (microRNA 590)
- MMP14 (matrix metallopeptidase 14)
- MYF5 (myogenic factor 5)
- MYF6 (myogenic factor 6)
- MYLK3 (myosin light chain kinase 3)
- MYOCD (myocardin)
- MYOD1 (myogenic differentiation 1)
- MYOG (myogenin)
- NACA (nascent polypeptide associated complex subunit alpha)
- NKX2-5 (NK2 homeobox 5)
- NOTCH1 (notch receptor 1)
- NRG1 (neuregulin 1)
- PAK1 (p21 (RAC1) activated kinase 1)
- PIEZO1 (piezo type mechanosensitive ion channel component 1 (Er blood group))
- PPARA (peroxisome proliferator activated receptor alpha)
- PRKD1 (protein kinase D1)
- PROX1 (prospero homeobox 1)
- RBM24 (RNA binding motif protein 24)
- RGS2 (regulator of G protein signaling 2)
- RGS4 (regulator of G protein signaling 4)
- RPL3L (ribosomal protein L3 like)
- SHOX2 (SHOX homeobox 2)
- SIK1 (salt inducible kinase 1)
- SMAD4 (SMAD family member 4)
- SMYD1 (SET and MYND domain containing 1)
- SOX6 (SRY-box transcription factor 6)
- TBX1 (T-box transcription factor 1)
- TGFB1 (transforming growth factor beta 1)
- TMEM119 (transmembrane protein 119)
- TOMM70 (translocase of outer mitochondrial membrane 70)
- WNT3A (Wnt family member 3A)
- XBP1 (X-box binding protein 1)
- YY1 (YY1 transcription factor)
